radial spoke assembly
Mus musculus, Gene Ontology annotations

The aggregation, arrangement and bonding together of a set of components to form the radial spoke, a protein complex that links the outer microtubule doublet of the ciliary or flagellum axoneme with the sheath that surrounds the central pair of microtubules.

Identifier: GO:0062177
Parent terms: is a protein-containing complex assembly; part of axoneme assembly
Aspect: biological process
Evidence codes: IBA biological aspect of ancestor; IEA electronic annotation; IMP mutant phenotype; ISO sequence orthology

Genes annotated directly (3):
- Rsph9 (radial spoke head 9 homolog (Chlamydomonas)): involved in, IMP PMID:30383886
- Lrrc23 (leucine rich repeat containing 23): involved in, IMP PMID:34585727; IMP PMID:38091523; IBA; IEA; 1 more
- Rsph4a (radial spoke head 4 homolog A (Chlamydomonas)): involved in, IMP PMID:32203505
